Organism: Saccharomyces cerevisiae
Source: Enrichr library PPI Hub Proteins
Set type: proteins that physically interact with the named protein or belong to its complex
Resource: http://amp.pharm.mssm.edu/X2K

Genes (159):
SRB6, NOP13, PRS3, BUD21, RPL18A, TIF6, KRI1, NAN1, UTP10, POR1, BRX1, DBP9, LHS1, PWP1, SSA2, DLD1, LSG1, BCK1, UTP9, RPL27A, RHO2, KRR1, SSA1, ATP2, RPP0,
YDJ1, TAF1, SOF1, ZUO1, CKA1, PUS1, MAK21, CDC33, NOP7, YVH1, SSF1, YML6, HCA4, TEF1, ESF1, GCD11, LOC1, DBP6, UTP22, RPS8A, URA2, HSP78, NOP12, PSA1, MAK11,
HSC82, ADH3, RPS0A, SAW1, UTP4, RPL7A, MHR1, PUB1, KNS1, CCT8, HTA2, NOP6, NOC2, TUB2, NOP4, BUD14, JID1, RRP42, NCL1, FUN12, FUR4, CMS1, CCT2, BUL2, CBF5,
RRP4, PFD1, OLE1, ECM16, UBP10, SSZ1, RPL20A, HSP42, RPS4A, ENP1, NHP2, NOP15, IMD4, TPS1, GIS2, ERB1, CCT3, ECM1, MRPL9, MSS116, SIS1, ADH1, CDC19, SSB2, JEM1,
PUF6, RRP45, FUN19, MYO4, RPB5, RPL1A, UTP23, MRP4, LRP1, VMA2, SWA2, SSE2, TUB1, VMA1, PWP2, NOP14, UTP6, RPL5, SSA3, HTB2, HSP104, HTB1, AEP1, RPL15A, RRP9,
PTP3, NOP58, SBP1, ARX1, RPL4B, MRPL10, UTP18, CAJ1, NOC4, RLP7, PHO4, SSF2, SET2, SSE1, SSB1, NSR1, KAR2, YTM1, MTR3, DJP1, NOP2, MAK5, BMS1, GAR1, HAS1,
RBG2, BFR2, MCX1, MRPS5, UTP7, PTK1, CIC1, RRP43, RPF2

Set: RRP5
